Organism: Mus musculus (genes given as human orthologs)
Source: Harmonizome dataset MPO Gene-Phenotype Associations
Set type: phenotype
Association: gene-phenotype associations from phenotyping studies of knockout mice
Measurement: association by various assays depending on phenotype

Genes (8):
IL17RA, ITGB2, PTPN6, IL17C, IL1RN, IL36RN, IL17RE, LRIG1

Gene list: psoriasis
A common genetically determined, chronic, inflammatory skin disease characterized by rounded erythematous, dry, scaling patches. The lesions have a predilection for nails, scalp, genitalia, extensor surfaces, and the lumbosacral region. Accelerated epidermopoiesis is considered to be the fundamental pathologic feature in psoriasis. (Experimental Factor Ontology, EFO_0000676)
Link: http://www.informatics.jax.org/searches/Phat.cgi?id=MP:0001193
